microRNA: mmu-miR-376c-3p
Species: Mus musculus
Database: DIANA-TarBase v9

Targets supported by HITS-CLIP (1):
Pbk
